IL18BP (Homo sapiens): relations recorded in curated interaction databases

IL18BP interacts with IL18 (BioGRID/HPRD) [PMID 11907126]; IL37 (HPRD) [PMID 12381835]; MAP2K4 (HPRD) [PMID 7997270]; MAP2K5 (HPRD) [PMID 11073940]; MAP2K7 (HPRD) [PMID 9372971]; MAP3K5 (HPRD) [PMID 12912994]; MAPK8 (HPRD) [PMID 10713157]; NFKBIA (HPRD) [PMID 10085062]; PKN2 (HPRD) [PMID 10818102]; SH2D2A (HPRD) [PMID 12640115]; SMURF1 (HPRD) [PMID 15820682]; WNK1 (HPRD) [PMID 14681216]; YWHAE (HPRD) [PMID 9452471]; YWHAG (HPRD) [PMID 15324660]; YWHAZ (HPRD) [PMID 9452471].